Organism: Rattus norvegicus
Source: Gene Ontology annotations
Aspect: molecular function
Evidence codes: IBA biological aspect of ancestor; IEA electronic annotation; IPI physical interaction

Genes annotated directly (6):
- Gnai1 (G protein subunit alpha i1): enables, IPI with Htr1a PMID:16772521; IBA
- Gnao1 (G protein subunit alpha o1): enables, IPI with Htr1a PMID:16772521; IEA
- Gnat1 (G protein subunit alpha transducin 1): enables, IEA
- Gnat2 (G protein subunit alpha transducin 2): enables, IEA
- Gnaz (G protein subunit alpha z): enables, IPI with Htr1a PMID:16772521; IEA
- Gnai3 (G protein subunit alpha i3): enables, IPI with Htr1a PMID:16772521

Further genes annotated to more specific terms (1):
- Arrb2 (arrestin, beta 2)

GO term: G protein-coupled serotonin receptor binding
Binding to a metabotropic serotonin receptor.
Identifier: GO:0031821
Synonyms: G-protein coupled serotonin receptor binding; metabotropic 5-hydroxytryptamine receptor binding; metabotropic serotonin receptor binding
Parent terms: is a G protein-coupled receptor binding
Child terms with annotated genes: type 2A serotonin receptor binding (1)
